Transcription factor: OLIG3 (oligodendrocyte transcription factor 3)
Species: Homo sapiens
Database: ChEA3 tissue library, endocrine glands
Content: genes co-expressed with the factor in samples of this tissue

Co-expressed genes (300):
RP11-411B10.5, GAPDHP47, TBC1D3P3, SLC13A2, DMRTA2, CT476828.21, CT476828.5, CPA1, OR7E8P, POU4F2, USP17L20, MED15P5, NHERF4, ZNF33BP1, CDC27P1, PRAMENP, DUX4L26, MED15P3, RP11-496I2.4, OR1N1, OR4C49P, RPL5P31, DNM1P24, AC009947.5, OR4F6,
RP11-583F24.5, RP13-539F13.2, CTD-3187F8.7, TUBA3GP, GJA8, OR7H2P, ARL5AP2, HMGN2P16, RP11-142I2.1, RPL17P45, RAC1P6, CYCSP53, DNM1P50, PASD1, GOT2P5, AC011513.3, IGLVIV-64, SBK2, MTCO3P20, RP11-349A22.2, TMEM225, RP11-167N4.5, OR5BC1P, CTD-2008P7.7, RPL26P3,
SUMO2P2, RP11-341B24.3, NEUROD6, RP11-427G18.1, MMD2, DPPA3P1, OR5M2P, AC007204.3, AC066692.3, AP000403.3, KRTAP5-3, KHDC1L, NFU1P1, FUCA1P1, CLUHP8, RP4-614C10.4, AMYP1, OR6C66P, CTB-31N19.2, PRAMEF13, RP11-78E6.1, CPNE6, ACOD1, RP11-424E7.6, OR5H15,
RP11-260A9.1, RP11-615I2.3, C18orf63, LRRC74A, OR10J1, KRT18P45, ICE2P2, RPL7AP25, NBPF13P, OR13C1P, IGHV3-75, MCHR1, LCN1, HNRNPA1P19, RP11-697E2.9, IGLV3-12, EQTN, FAM170A, OR4A6P, OR52Y1P, OR51A1P, RP11-321E2.7, MTCO2P20, MIPEPP2, AC144838.2,
RP5-1119A7.11, USP17L18, RPS23P2, OR7E110P, ZDHHC20P1, AC090505.5, RP11-321E2.9, RP11-321E2.8, RP11-536C10.20, RP11-640M9.4, RP11-515C16.1, NKX6-3, RPS26P43, DNM1P32, HNRNPKP1, TRGV8, IGKV1OR9-2, HNRNPA1P60, IRX4, USP17L3, RP11-402P6.13, ARL6IP1P1, RP11-430K21.2, LCN8, NPM1P11,
RP11-14J16.1, CYP26C1, IGKV1OR2-1, AC064853.3, GUCA1A, NOBOX, RP11-545G3.2, EN1, OR1H1P, AC073135.4, CH17-164J11.1, SYCE3, PRAMEF14, OR10J3, FAM86LP, RP11-810P12.1, GPR179, BTNL3, RP11-479F13.1, B3GAT3P1, IGLV4-3, FADS2B, KHSRPP1, IGKV1D-33, LLNLR-304A6.2,
IL17REL, PPP6R2P1, RPL29P30, KRT17P5, ATP5MC1P8, USP17L1, MYO5BP1, MARK2P9, WIZP1, APOC4-APOC2, RP11-119H12.3, RP13-254B10.1, DMRTC1, SLC25A6P3, C8A, CTC-559E9.12, AF277315.13, RP11-428J1.2, ADAMTS8, C16orf90, COX6CP16, RP11-388M20.7, RPL36AP45, THAP12P4, OR13D3P,
AL121578.7, CCNB2P1, CTD-2266L18.1, TMEM132C, HMGB3P21, CTB-167G5.3, FAM197Y7, IGKV1OR10-1, IGLL1, AC004893.10, C5orf58, RP11-686G8.1, KCNK16, SPHKAP, USP17L17, OR6C74, IGLL3P, TREML3P, USP17L15, RP11-551L14.7, RP11-490K7.4, SLC4A1APP1, HNRNPA1P57, ALG1L13P, CREB3L3,
UBQLNL, MRGPRX3, CCL4L2, C9orf50, SCDP1, DNAH8, AGRP, ZSWIM3, NEFHP1, PMS2P6, DUX4L18, OR13D1, RP11-411B10.4, RP11-401E5.2, NODAL, RP11-529J17.3, SPDYE7P, RPL6P12, DPPA3P2, CCL25, HPX, FNDC8, SPATA31F3, RXFP3, RP11-1099M24.8,
GPRC5D, KRT73, AANAT, KLK8, GSTT2B, TBC1D29P, AC130360.7, RP11-153M7.1, PROKR1, PHB1P20, DUSP13B, CLCN1, VSIG10L, RP11-17M15.2, MTND4P24, RP11-295P22.2, HLA-DRB6, PPIAL4F, UBE2L4, PRICKLE3, CT476828.20, ACR, SAMM50P1, CH17-53B9.2, SRMP2,
RP11-33A14.3, CIMIP5, TBX10, WBP1LP2, GRK6P1, RP11-315D13.1, DUX4L17, FAM166AP7, CHRNB2, PDZD9, NR0B1, SLC47A1P1, TBC1D3P5, FAM197Y8, USP41P, NR2E3, FAM197Y2, PCDHGA4, CTAGE11P, GJC3, RUFY4, CPNE9, KRT8P7, AGXT2, SCN5A,
KRT17P7, KRTAP5-4, CARMIL3, KCNH1, FUT3, ELOCP31, HMGB3P20, PM20D1, ABC13-47488600E17.1, KRTAP10-11, KRT17P4, XXBAC-BPG111L9.8, FITM1, NOL3, ACSM1, RP11-111F5.2, IGHVII-28-2, TMEM187, PSG10P, RP11-402P6.12, KIF17, RP11-154P18.2, CCKBR, RPS5P7, RP11-536P16.5
